# negative regulation of calcineurin-mediated signaling

Organism: Schizosaccharomyces pombe
Source: Gene Ontology annotations
Aspect: biological process
Evidence codes: IGI genetic interaction

Any process that stops, prevents or reduces the frequency, rate or extent of calcineurin-mediated signaling.

Genes annotated directly (2):
- ckk2 (calcium/calmodulin-dependent (CaMKK) protein kinase kinase Ckk2/Ppk34): involved in, IGI with cmk1 PMID:25081204
- cmk1 (calcium/calmodulin-dependent protein kinase Cmk1): involved in, IGI with cmk1 PMID:25081204

Identifier: GO:0106057
Parent terms: is a negative regulation of calcium-mediated signaling; is a regulation of calcineurin-mediated signaling
Regulates: negatively regulates calcineurin-mediated signaling
